# CREB3L4 (cAMP responsive element binding protein 3 like 4)

Organism: Homo sapiens
Source: ChEA3 tissue library, colon
Content: genes co-expressed with the factor in samples of this tissue

Co-expressed genes (300):
PLA2G10, MAIP1, SPDEF, ARV1, MGST2, DHRS7B, BOLA2B, DEGS2, CIB1, SPTSSA, DPP3, RWDD3, TMEM238L, BCKDHA, RNF181, POLE4, OCEL1, TIMM10B, CLYBL, VRK3, SMIM22, NCBP2AS2, SMPDL3A, EFNA4, TLDC2,
HSD17B10, ATP5PO, RP11-599B13.6, OCIAD2, ELMO3, FAAH, RAB19, PRMT7, ATP6V1G1, ACOX3, NDUFB2, KRTCAP2, GGT6, TPM3P1, CHMP2B, COX16, TMPRSS4, MPC1, AGK, ZSWIM4, IMP3, SLC25A20, RP11-1021N1.1, RABAC1, PDCL,
WDR20, BLNK, NOXO1, UQCR10, PMS2P7, C1QTNF12, RP5-862P8.3, CD58, HGH1, NDUFC1, TMEM126A, HINT2, PRRT3, ING2, RPL36AL, CKLF, ABI3, MED30, METTL25, DECR2, C11orf52, THAP7, PPIC, TEFM, SPSB1,
MED29, TMEM11, WDR48, SMUG1, GAPDHP2, RBM45, NOG, PRR34, SLC25A38, IGKV1-12, LSM2, LEMD3, FDX1, ATP5MG, DHRSX, LTC4S, ELOB, MARK2, CRBN, DCTPP1, MRPS6, ACBD3, PCSK1N, CLVS1, SPIN2B,
CSTF1, LPAR5, TUBAL3, ZDHHC13, SIGIRR, IL2RG, MED31, NUDT8, SLC66A3, COX8A, TMA16, NDRG2, LPCAT4, ABCC6P1, PMS2P4, COX7A2, CNGA1, KLHL32, AP1M2, DHRS7, ATG5, POLD4, IL9R, SPINK2, IFI27L2,
WFDC2, DEDD, DYNLT2B, HIC1, SHLD3, IGHMBP2, SIK3, TZMP1, C5orf15, FAM120AOS, ACAA2, RPP25, PRIMPOL, HMGN5, PTGER2, HEATR3, PLSCR1, PMVK, TYROBP, MRPS18C, C19orf25, RABL3, GPR108, CTB-134H23.3, C15orf61,
VAMP8, R3HCC1L, CASP9, SLC52A3, VPS37B, MESD, IL32, YWHAZP4, IER3IP1, LRRC47, COMMD3-BMI1, ATP6V1F, TMED9, IKBKB, SENP8, GDPD2, KRT84, CCL8, CH17-270A2.2, SHPK, GEMIN7, SLC26A6, LGMN, HSD17B1, NDUFB4P1,
HMGN3, MRPL32, RPS15AP6, SNAP23P1, RRAS, ESPNP, RCE1, IL31RA, LHPP, U2AF1, RNF121, TFF3, LRPAP1, GAPDHP40, POLR3GL, MDK, BOLA2, SPATC1L, RNASEL, AC096664.1, MYL12B, TBL2, LMBRD1, TNFSF10, DELE1,
TSPAN7, ZBTB49, IGKV1-33, RP5-878I13.1, XXBAC-BPG181M17.5, SNAPC5, COX17, RBKS, FRMD1, PSMG2, PABPN1, COX7B, RPL7P59, KRTCAP3, SDR39U1, PIP4P2, SCGB2A1, TECR, SP2, LRRC37A5P, RP11-16L9.1, HRCT1, FOXD2, GAPDHP63, UBA3,
RBM42, MTCO1P15, KRT8P43, FMOD, TMX2-CTNND1, BTNL3, POLR2L, GSTP1, PEX11G, EPDR1, COMMD5, AGTRAP, MB, ANXA2P2, GOLGA2P10, CIDECP1, AP000687.1, XYLB, XXBAC-BPG248L24.12, ALKBH3, MICOS13, CNFN, ZDHHC4, MAP10, CCDC107,
TM9SF1, MANBAL, GOT2, IGSF8, BCL2L2-PABPN1, TSPO, C11orf24, HCG4P7, LAD1, CDC123, CLCA4, PCMT1, SELENOS, IGKV1D-17, ZXDA, CYP4F11, CFDP1, TMEM185A, BSCL2, NCK1, ANKRD39, KRT8P34, PCDH19, TMEM42, TMEM92,
MRPL16, NAAA, CYP39A1, NTNG1, CD320, ANAPC11, HOXA11, SCFD1, CLEC3B, MED4, SLC38A12, CIAPIN1, SOX30, CTSA, SRPRA, AIF1, TPT1P2, BLVRB, GLYCTK, SLC35E4, C8orf88, IGKV6D-21, TCEA1, RMDN2, CNKSR1
